Norovirus Hu/GII.4/JB-15/KOR/2008 full_polyprotein 1..1699
Homo sapiens, Enrichr library Virus-Host PPI P-HIPSTer 2020

Set type: human proteins that interact, or are predicted to interact, with a virus or viral protein
Resource: http://phipster.org/

Genes (52):
- FASLG (Fas ligand)
- EZR (ezrin)
- CUL1 (cullin 1)
- BAG3 (BAG cochaperone 3)
- SQSTM1 (sequestosome 1)
- CFTR (CF transmembrane conductance regulator)
- BRCA1 (BRCA1 DNA repair associated)
- STAT3 (signal transducer and activator of transcription 3)
- SRC (SRC proto-oncogene, non-receptor tyrosine kinase)
- TK1 (thymidine kinase 1)
- EVL (Enah/Vasp-like)
- STAT1 (signal transducer and activator of transcription 1)
- ITGA4 (integrin subunit alpha 4)
- YWHAH (tyrosine 3-monooxygenase/tryptophan 5-monooxygenase activation protein eta)
- SUMO2 (small ubiquitin like modifier 2)
- SRPK2 (SRSF protein kinase 2)
- TP53 (tumor protein p53)
- CBX5 (chromobox 5)
- CD8A (CD8 subunit alpha)
- APP (amyloid beta precursor protein)
- YWHAZ (tyrosine 3-monooxygenase/tryptophan 5-monooxygenase activation protein zeta)
- CSNK2A1 (casein kinase 2 alpha 1)
- HSP90AB1 (heat shock protein 90 alpha family class B member 1)
- YWHAB (tyrosine 3-monooxygenase/tryptophan 5-monooxygenase activation protein beta)
- TRIB3 (tribbles pseudokinase 3)
- YWHAG (tyrosine 3-monooxygenase/tryptophan 5-monooxygenase activation protein gamma)
- TERF1 (telomeric repeat binding factor 1)
- NPM1 (nucleophosmin 1)
- ABL1 (ABL proto-oncogene 1, non-receptor tyrosine kinase)
- FN1 (fibronectin 1)
- VARS1 (valyl-tRNA synthetase 1)
- ESR1 (estrogen receptor 1)
- EP300 (EP300 lysine acetyltransferase)
- CTNNB1 (catenin beta 1)
- TERF2 (telomeric repeat binding factor 2)
- MSN (moesin)
- SFN (stratifin)
- YWHAE (tyrosine 3-monooxygenase/tryptophan 5-monooxygenase activation protein epsilon)
- HSP90AA1 (heat shock protein 90 alpha family class A member 1)
- PFAS (phosphoribosylformylglycinamidine synthase)
- LILRB1 (leukocyte immunoglobulin like receptor B1)
- DIAPH1 (diaphanous related formin 1)
- B2M (beta-2-microglobulin)
- CUL3 (cullin 3)
- TRAF2 (TNF receptor associated factor 2)
- ELAVL1 (ELAV like RNA binding protein 1)
- GRB2 (growth factor receptor bound protein 2)
- ATM (ATM serine/threonine kinase)
- F2 (coagulation factor II, thrombin)
- VCAM1 (vascular cell adhesion molecule 1)
- VCP (valosin containing protein)
- YWHAQ (tyrosine 3-monooxygenase/tryptophan 5-monooxygenase activation protein theta)
